# L-leucine transport

Organism: Mus musculus
Source: Gene Ontology annotations
Aspect: biological process
Evidence codes: IBA biological aspect of ancestor; IDA direct assay; IEA electronic annotation; IMP mutant phenotype; ISO sequence orthology; ISS sequence or structural similarity

The directed movement of L-leucine, 2-amino-4-methylpentanoic acid, into, out of or within a cell, or between cells, by means of some agent such as a transporter or pore.

Genes annotated directly (10):
- Slc7a8 (solute carrier family 7 (cationic amino acid transporter, y+ system), member 8): involved in, IMP (part of choroid plexus epithelial cell) PMID:32046769
- Slc43a2 (solute carrier family 43, member 2): involved in, IDA PMID:15659399; IDA PMID:25480797; IEA; ISO
- Slc7a5 (solute carrier family 7 (cationic amino acid transporter, y+ system), member 5): involved in, IDA PMID:9915839; ISO; IEA
- Slc6a15 (solute carrier family 6 (neurotransmitter transporter), member 15): involved in, IDA PMID:17931606; IBA
- Slc7a6 (solute carrier family 7 (cationic amino acid transporter, y+ system), member 6): involved in, IEA; ISO
- Llgl2 (LLGL2 scribble cell polarity complex component): involved in, IEA; ISO
- Slc3a2 (solute carrier family 3 (activators of dibasic and neutral amino acid transport), member 2): involved in, IDA PMID:9915839; ISS; ISO; IEA
- Slc6a17 (solute carrier family 6 (neurotransmitter transporter), member 17): involved in, ISS; IBA; ISO; IEA
- Slc43a1 (solute carrier family 43, member 1): involved in, IDA PMID:17322374; IEA; ISO
- Slc7a7 (solute carrier family 7 (cationic amino acid transporter, y+ system), member 7): involved in, ISS; IEA; ISO

Further genes annotated to more specific terms (2):
- Slc6a14 (solute carrier family 6 (neurotransmitter transporter), member 14)
- Slc7a4 (solute carrier family 7 (cationic amino acid transporter, y+ system), member 4)

Identifier: GO:0015820
Parent terms: is a branched-chain amino acid transport; is a neutral amino acid transport; is a L-amino acid transport
Child terms with annotated genes: L-leucine import across plasma membrane (5)
